Organism: Schizosaccharomyces pombe
Source: Gene Ontology annotations
Aspect: cellular component
Evidence codes: IBA biological aspect of ancestor; IDA direct assay; IEA electronic annotation; IPI physical interaction

Genes annotated directly (3):
- amk2: part of, IDA PMID:17289942; IPI PMID:17937917; IDA PMID:22375066; IBA; 1 more
- cbs2: part of, IDA PMID:17289942; IPI PMID:17937917; IPI with ppk9 PMID:19371376; IPI with amk2 PMID:19371376; 4 more
- ssp2: part of, IDA PMID:17289942; IPI PMID:17937917; IDA PMID:22375066

GO term: nucleotide-activated protein kinase complex
A protein complex that possesses nucleotide-dependent protein kinase activity. The nucleotide can be AMP (in S. pombe and human) or ADP (in S. cerevisiae).
Identifier: GO:0031588
Parent terms: is a intracellular protein-containing complex; is a protein kinase complex
